Organism: Bos taurus
Source: Gene Ontology annotations
Aspect: molecular function
Evidence codes: IEA electronic annotation

Genes annotated directly (1):
- EIF2S1: enables, IEA

GO term: cap-dependent translation initiation factor activity
A translation initiation factor activity that enables the recognition and binding to the 7-methylguanosine cap structure at the 5' end of eukaryotic mRNAs, promoting ribosome recruitment and assembly and translation initiation in a cap-dependent manner.
Identifier: GO:0160296
Parent terms: is a translation initiation factor activity
